# NEUROD4 (neuronal differentiation 4)

Organism: Homo sapiens
Source: ChEA3 tissue library, ovary
Content: genes co-expressed with the factor in samples of this tissue

Co-expressed genes (300):
AXDND1 SERPINB11 OR52B1P PPFIA2 DEFB119 TRIM49C OR56A3 HNRNPCL3 ZNF840P NF1P10 RP11-56P9.11 SEMG2 IZUMO3 OR51M1 IL9 OR2T27 RHAG TCP11X1 OR2L2 SLC9C1 GOLGA8DP DEFB108B CH17-262O2.2 TRIM51G OR4N3P
PRAMEF33 OR4B1 OR6C75 DNASE2B PASD1 RP11-216M21.8 CTD-2299I21.1 TRIM51EP TRIM77BP GABRR3 OR6K2 OR2T1 PNLIPRP3 OR4K2 OR1L1 AC006548.19 GPR139 CTD-3187F8.12 LIPM KRTAP21-1 CXorf51B ZNF734P DGAT2L6 BPIFC ZNF705CP
OR5B2 RP11-114H24.2 OR51F2 KIR3DP1 TCP11X3P OR2M4 CCDC63 NF1P7 AC125634.1 LRRC72 INTS4P2 RP11-1396O13.14 OR6C74 TRIM53CP SMR3A FRG2EP LRRC53 OR10J3 DEFB116 AC079395.1 GHRHR NF1P2 DEFB128 WDR64 UGT2B28
MUC12 SPDYE7P SLC25A31 SPATA31A3 DEFB107B DEFB104B KIR3DL2 OR4K11P OR4K1 UGT2B25P DDX4 OR1L4 OR56B1 SLC26A5 SLC6A5 RP11-1378G18.1 BMS1P15 LINC03052 ACCSL OR14I1 OR4C7P DEFB104A CFAP141 POTEB AMYP1
BTG4 OR51G1 ZNF72BP ENTHD1 IGKV2D-26 OR2M2 UGT2B24P OR8K1 OR4H12P OR10A4 TCP11X2 OR5H15 OR6N2 UBTFL5 PRAMEF22 OR52A5 CR1L GPX5 OR10H4 PLET1 CH17-13I23.1 SPANXN4 ZNF733P TRIM64C PTPN20CP
CHIA RFX6 RP11-119D9.4 CYLC1 OR2L13 ZNF705B TRIM64DP RP11-163O19.10 DEFB109A OR13D1 PRAMEF15 CSN2 PRAMEF25 PGLYRP3 SPATA31A1 RP11-163O19.16 SPATA22 RP11-368J21.3 OR10J1 RP11-597K23.1 OR51H1 CCDC196 ADAD1 OR4Q3 BMS1P3
RP1-321E8.5 CASP1P2 OR10Z1 TSBP1 TMEM225 TPTE2P3 SLC22A24 IFNA4 SPAG11A AC004980.8 RP11-527L4.9 BMS1P13 OR2M3 MTCO3P23 KIR3DL1 CIMIP6 OR8B12 OR2AK2 FSHB TRIM43B OR2T7 OR4P4 SPINK14 ZP2 TRIM51CP
ZNF705EP PRAMEF31P CLCA3P OR4K15 C2orf78 SLC9B1P2 OR1N2 CTD-2132H18.5 GUCY2F RP11-632K20.2 PPP1R3A OR56B2 RSPO2 SPAM1 PRAMEF6 MYO1H IL36B OR52E2 OR2T2 OR4C5 HNRNPCL2 SLC9B1P3 LIPJ RETNLB RP11-72M10.2
OR6Y1 OR56A5 SDR16C6P TMPRSS11F FAM106C TARDBPP2 NHLH2 OR2T4 OR4X2 GOLGA6D RP11-294C11.11 ZNF285CP SPO11 OR4M1 CPO BMS1P11 PPIAL4F OR2M1P LALBA SLCO6A1 OR4M2 SPATA31A6 AC104389.32 ANKRD30BP1 UOX
UBTFL2 RPL31P57 CCDC175 RP11-529A4.10 OR7E145P OR2L5 OR5B17 OR4D10 RP11-345J4.1 SPANXN3 PRAMEF11 OR10K2 MUSK UBTFL1 ADAM7 TRIM51 RP11-439M15.1 SLC9B1P4 MS4A18 HNRNPA3P4 IL22 FOXD4L5 PSG11 RP13-157F18.2 CHIAP3
SEMG1 CABS1 PPIAL4E FAM106DP OR5D18 SPMIP7 ELAVL4 OR8U1 OR52I2 KIR2DS3 ERVV-1 OR2T6 MEPE OR5I1 TRIM77 TRGJ1 TRGJ2 FBXO47 DEFB105B PRAMEF10 ST13P12 ADH5P4 IFNA10 OR52B4 RP11-626K17.5
OR4C3 TOX4P1 CUBNP3 TPTE2 OR52D1 OR4K8P OR2T34 KRTAP26-1 PSKH2 TRIM64B MORC1 FRMD7 NXF5 LIPI OR2W1 OR4N2 OR56B4 OR6M1 SLFN14 OR10J2P TPTE2P1 RP11-96F8.1 BMS1P9 OR51A7 SSU72L3
